Organism: Drosophila melanogaster
Source: FlyEnrichr library GO Biological Process 2018
Set type: genes annotated to a Gene Ontology biological process

Genes (52):
l(2)gl, lt, shrb, Ser, dx, insb, fng, Smr, Vps4, spdo, Usp12-46, O-fut1, rumi, dsh, numb, Utx, shams, car, NimA, pk, Tom, uif, phyl, foxo, Traf6,
fz, dor, lz, Su(dx), pigs, ct, krz, l(2)gd1, DnaJ-1, Dap160, crb, Vps16A, stan, Hey, Eps-15, smo, Myc, asf1, Uvrag, Nedd4, bun, Mlf, insv, Vps2, H,
ihog, AP-1mu

Set: negative regulation of Notch signaling pathway (GO:0045746)
